abdominal vesC neuron
Drosophila melanogaster, FlyBase phenotype annotations (phenotypic class, or the anatomical structure affected)

Sensory neuron of vc3. Fasciculates in branch c of the segmental nerve, SNc (Campos-Ortega and Hartenstein, 1997).

Identifier: FBbt:00002484
Synonyms: vc3 neuron; vp3 neuron
Parent terms: is a larval segmental nerve sensory neuron; is a larval abdominal segmental nerve neuron; is a larval abdominal nerve sensory neuron; is a sensory neuron of campaniform sensillum; is a larval external sense organ sensory neuron; is a abdominal sensory neuron

Genes whose perturbation gives this phenotype (1):
- insc (inscuteable): insc<22> PMID:11171389
